response to osmotic stress (GO:0006970)
Homo sapiens, miEAA, GO Annotations indirect mature

microRNAs (211):
hsa-miR-3691-5p, hsa-miR-6825-5p, hsa-miR-3652, hsa-miR-3927-3p, hsa-miR-1976, hsa-miR-8085, hsa-let-7b-5p, hsa-miR-6499-5p, hsa-miR-4516, hsa-miR-98-5p, hsa-miR-301b-3p, hsa-miR-4735-3p, hsa-miR-6866-5p, hsa-miR-3178, hsa-miR-6883-5p, hsa-miR-616-5p, hsa-miR-4441, hsa-miR-125b-1-3p, hsa-miR-4732-5p, hsa-miR-6778-3p, hsa-miR-10b-3p, hsa-miR-6758-5p, hsa-miR-6856-5p, hsa-miR-4739, hsa-miR-4766-3p,
hsa-miR-562, hsa-miR-335-5p, hsa-miR-1307-3p, hsa-miR-6722-3p, hsa-miR-6741-3p, hsa-miR-513a-3p, hsa-miR-3155b, hsa-miR-1207-5p, hsa-miR-3916, hsa-miR-3664-3p, hsa-miR-191-5p, hsa-miR-4534, hsa-miR-6887-5p, hsa-miR-208a-5p, hsa-miR-493-3p, hsa-miR-371b-5p, hsa-miR-513c-3p, hsa-miR-6758-3p, hsa-miR-454-3p, hsa-miR-889-5p, hsa-miR-3934-3p, hsa-let-7e-5p, hsa-miR-6754-5p, hsa-miR-7-5p, hsa-miR-15a-5p,
hsa-miR-130a-3p, hsa-miR-455-3p, hsa-miR-6774-5p, hsa-miR-6715a-3p, hsa-miR-106b-5p, hsa-miR-6893-5p, hsa-miR-4524a-3p, hsa-miR-149-3p, hsa-let-7a-2-3p, hsa-miR-204-3p, hsa-miR-22-3p, hsa-miR-6859-5p, hsa-miR-93-5p, hsa-miR-17-5p, hsa-miR-5698, hsa-miR-373-5p, hsa-miR-1182, hsa-miR-20a-5p, hsa-miR-4723-5p, hsa-miR-3928-3p, hsa-miR-4531, hsa-miR-4458, hsa-miR-5699-5p, hsa-let-7c-3p, hsa-let-7i-5p,
hsa-miR-4434, hsa-miR-155-5p, hsa-miR-5187-5p, hsa-miR-6808-5p, hsa-miR-493-5p, hsa-miR-218-5p, hsa-miR-3646, hsa-miR-484, hsa-miR-1305, hsa-miR-184, hsa-miR-4525, hsa-miR-5010-5p, hsa-miR-6731-5p, hsa-miR-33a-5p, hsa-miR-24-3p, hsa-miR-4763-3p, hsa-miR-5692a, hsa-miR-4518, hsa-miR-6746-5p, hsa-miR-3666, hsa-miR-186-3p, hsa-let-7d-5p, hsa-miR-520a-5p, hsa-miR-3134, hsa-miR-7111-5p,
hsa-miR-6799-5p, hsa-miR-6795-5p, hsa-miR-1827, hsa-miR-19b-3p, hsa-miR-198, hsa-miR-607, hsa-miR-3155a, hsa-miR-301a-3p, hsa-miR-8082, hsa-miR-371a-5p, hsa-miR-4650-5p, hsa-miR-4299, hsa-miR-7152-3p, hsa-miR-4323, hsa-miR-9-5p, hsa-miR-20b-5p, hsa-miR-1909-3p, hsa-miR-6870-5p, hsa-miR-3613-3p, hsa-miR-372-5p, hsa-miR-4311, hsa-miR-138-5p, hsa-miR-6890-3p, hsa-miR-5703, hsa-miR-16-5p,
hsa-miR-130b-3p, hsa-miR-6727-3p, hsa-miR-4690-3p, hsa-miR-18a-5p, hsa-let-7f-5p, hsa-miR-519b-3p, hsa-miR-4279, hsa-miR-4804-5p, hsa-miR-635, hsa-miR-4284, hsa-miR-18b-5p, hsa-let-7g-3p, hsa-miR-211-5p, hsa-miR-374b-5p, hsa-miR-1321, hsa-miR-526b-3p, hsa-miR-4719, hsa-miR-3125, hsa-miR-4722-3p, hsa-miR-5582-5p, hsa-miR-330-3p, hsa-miR-218-1-3p, hsa-miR-6798-5p, hsa-miR-4500, hsa-miR-6853-5p,
hsa-miR-940, hsa-miR-6814-5p, hsa-let-7a-5p, hsa-miR-4731-5p, hsa-miR-1266-5p, hsa-miR-4756-5p, hsa-miR-149-5p, hsa-miR-498-5p, hsa-let-7g-5p, hsa-miR-4295, hsa-miR-4793-5p, hsa-miR-6873-5p, hsa-miR-125a-5p, hsa-miR-2278, hsa-miR-4638-5p, hsa-miR-4728-5p, hsa-miR-548p, hsa-miR-4711-5p, hsa-let-7c-5p, hsa-miR-519d-3p, hsa-miR-4772-3p, hsa-miR-208b-5p, hsa-miR-1304-3p, hsa-miR-5197-3p, hsa-miR-5787,
hsa-miR-4505, hsa-miR-1281, hsa-miR-4761-5p, hsa-miR-4430, hsa-miR-3606-3p, hsa-miR-4451, hsa-miR-5685, hsa-miR-519a-3p, hsa-miR-124-3p, hsa-miR-5589-5p, hsa-miR-5697, hsa-miR-6785-5p, hsa-miR-4694-3p, hsa-miR-6510-5p, hsa-miR-106a-5p, hsa-miR-525-5p, hsa-miR-193b-3p, hsa-miR-6747-3p, hsa-miR-4436b-5p, hsa-miR-1250-3p, hsa-miR-6842-3p, hsa-miR-4270, hsa-miR-519c-3p, hsa-miR-150-5p, hsa-miR-4773,
hsa-miR-1-3p, hsa-miR-548an, hsa-miR-6757-5p, hsa-miR-205-3p, hsa-miR-1972, hsa-miR-21-5p, hsa-miR-659-3p, hsa-miR-6804-5p, hsa-miR-6831-5p, hsa-miR-6077, hsa-miR-8080
